Organism: Homo sapiens
Source: GenCC gene-disease validity submissions

Genes (1):
- CRX: definitive (autosomal dominant, Ambry Genetics); definitive (autosomal dominant, ClinGen) PMID:8162077 PMID:9390563

Disease: cone-rod dystrophy 2
Identifier: MONDO:0007362
